# OSC-19

Organism: Homo sapiens
Source: Enrichr library DepMap CRISPR GeneDependency CellLines 2023
Set type: genes whose CRISPR knockout reduces the fitness of a cancer cell line
Resource: https://depmap.org/

Genes (352):
MGAT4A, RSPH9, DHODH, LSM12, DEFB129, RNF180, CCDC6, ZNF585A, YAP1, CACNG3, GATAD1, BGLAP, BRI3, KIFBP, PIGW, RPL13A, RPL6, TXNDC9, CDC25A, TMEM41B, PPP6C, BRCA2, NKAPD1, ASCC3, RFWD3,
TTC5, MEAF6, DIPK1A, CLK2, PIK3R3, INTS14, CRIPT, TBL1XR1, HENMT1, ICE2, NDUFB6, AGL, ARMC5, SYCP1, ANKMY2, ERCC4, PTGES3, UFC1, MYG1, CNOT4, AKTIP, PRDX2, H2AC8, PAQR8, STXBP3,
BARD1, MOCS2, UQCRQ, KIF2A, CRYGD, PIK3R1, YTHDF2, TACC3, HNRNPH3, PRKRIP1, MAST2, TM2D1, C1D, RPSA, RPL7L1, VPS4A, AP3S1, NME2, RPL35A, CWC25, PC, HIKESHI, AKNAD1, PTCD1, MAP2K5,
RPL36A, AKR1B15, WDR76, POLR2M, RPL23A, KMT5B, WDR70, H1-2, POC5, INTS4, GLMN, LLPH, SNX1, EHMT2, CNOT7, RPP25L, MED19, RASGRP2, SNRPD3, EGFR, PCNP, MCTS1, RNF181, ZZZ3, STX4,
UBE2V1, PPP2R2A, EFR3A, FBXL6, CD101, POC1B, ZNRD2, TMEM167A, NIT2, BOLA3, YEATS2, RRAGA, GALK2, ZNF730, JMJD6, VGLL3, RB1CC1, VCL, UCHL5, GOT2, RASA1, CPAMD8, FAAP24, KLF16, AP3B1,
TUBB4B, USP33, RBM18, H2AC7, NACA2, TOX4, RPL15, NPM1, BRD7, HAPLN2, CNOT2, SSR2, COX19, JAG1, MPRIP, NDE1, RDM1, CEP290, GSTM2, ERP44, UBA5, RTKN2, LCE1F, NXT1, RPS2,
CYP3A43, PCBD2, VEZT, C12orf42, CAND1, CDK6, SCG5, PIK3CB, PTMS, WAC, DAZL, ZNF593, WARS2, NCOA4, MACROH2A1, MED7, ARID2, MIX23, SINHCAF, DYNC1LI1, ARPP19, POLG, UBE2H, TIPARP, SHLD2,
TNPO1, EPG5, UBA6, IER3IP1, KLB, PRPF39, DROSHA, POC1A, FCGR1A, CNIH4, CIAO2A, MAPRE1, RSRC2, FAM177A1, RPL21, ERBB2, SLC71A1, GLRX, KIF24, MPPE1, TYK2, RAB6A, AZGP1, CNOT9, SLC25A40,
AHCYL1, RRN3, KRTAP5-3, CHI3L2, CMC1, SEPHS2, ZNF273, SLC16A4, ARHGEF7, RCBTB2, MATR3, UBE2S, UFM1, ZNF283, ALG5, HSPA13, TMEM165, DRG1, LIN37, NDUFA6, LIN9, KCNA10, RANBP1, RNASE13, RNF212B,
METTL15, ZNF844, PAAF1, RAB7A, KGD4, LRRC37B, ATP5MJ, KDM8, GKAP1, KIF14, KLF10, GOSR1, NDUFB1, RUNX2, ASNS, KRTAP4-9, ABHD17A, EEF1A1, RSAD1, VTI1B, WWTR1, EXTL2, CCNB1IP1, USP30, SUCLA2,
PEX1, TMEM11, COCH, EXT1, RFC1, CNN2, SEC62, PPM1D, JUNB, CT83, LCE3C, PIGL, CHD8, RPRD1A, DNAJA1, SMG1, ADAMTS3, ARHGAP24, FOLH1, PPP6R3, CIT, SPIC, VEZF1, PIK3CA, VPS54,
LSM14A, FAM220A, GSTM3, CCNC, LCE2C, RGS13, ITGB1, NSMCE1, RBIS, PKN2, COIL, RHEBL1, DBX2, PALB2, TM2D2, ZNF484, NOSTRIN, KRTAP21-1, LENG1, ARHGEF5, NCOR1, SLC44A3, GPBP1L1, KRT8, SNX32,
ZRANB2, METTL17, MSL1, CTDNEP1, MYBL2, GON4L, NAP1L4, AP4S1, SLC39A10, FNDC7, TEN1, PLEK, YIPF6, PTP4A1, SPRR1B, CACNB3, CALCOCO2, UQCR11, MAP2K4, IQCB1, TSPAN31, NCKAP5L, FAR2, ISYNA1, TADA2A,
PRCC, C1orf162, KATNB1, PPP3CB, EIF3L, ZC3H13, BNIP3, KIF15, PFDN4, NFATC2IP, WDR36, ANKRD17, TXNRD1, TSLIG3B, AMY2A, HEMGN, VTCN1, RPS10, DDX50, EAF1, HAPSTR1, IMMT, KIAA1143, RARS2, RNF168,
NSMCE2, TRIM61
